Organism: Homo sapiens
Source: Enrichr library GTEx Tissues V8 2023
Set type: genes expressed above or below average in a tissue or tissue sample
Resource: https://gtexportal.org/home/

Up-regulated or higher (100):
- ABCA10 (ATP binding cassette subfamily A member 10)
- ABCA8 (ATP binding cassette subfamily A member 8)
- AFAP1L2 (actin filament associated protein 1 like 2)
- AHR (aryl hydrocarbon receptor)
- ANGPTL7 (angiopoietin like 7)
- APOD (apolipoprotein D)
- ARHGAP19 (Rho GTPase activating protein 19)
- ARHGAP39 (Rho GTPase activating protein 39)
- ARHGEF10 (Rho guanine nucleotide exchange factor 10)
- BEST1 (bestrophin 1)
- BIRC7 (baculoviral IAP repeat containing 7)
- BMP8B (bone morphogenetic protein 8b)
- CDH19 (cadherin 19)
- CHL1 (cell adhesion molecule L1 like)
- CLDN19 (claudin 19)
- CNTF (ciliary neurotrophic factor)
- COL28A1 (collagen type XXVIII alpha 1 chain)
- CYB5R2 (cytochrome b5 reductase 2)
- DCLK3 (doublecortin like kinase 3)
- DHH (desert hedgehog signaling molecule)
- DRP2 (dystrophin related protein 2)
- EBF2 (EBF transcription factor 2)
- EGFL8 (EGF like domain multiple 8)
- EGR2 (early growth response 2)
- EHBP1 (EH domain binding protein 1)
- EMILIN3 (elastin microfibril interfacer 3)
- ENTPD2 (ectonucleoside triphosphate diphosphohydrolase 2)
- EPB41L2 (erythrocyte membrane protein band 4.1 like 2)
- EXTL1 (exostosin like glycosyltransferase 1)
- FIGN (fidgetin, microtubule severing factor)
- FMNL3 (formin like 3)
- FOXD1 (forkhead box D1)
- FOXD2 (forkhead box D2)
- FOXD3 (forkhead box D3)
- GAS2L3 (growth arrest specific 2 like 3)
- GFRA3 (GDNF family receptor alpha 3)
- GJC3 (gap junction protein gamma 3)
- GLI1 (GLI family zinc finger 1)
- GNRH1 (gonadotropin releasing hormone 1)
- HSPA12A (heat shock protein family A (Hsp70) member 12A)
- IGFBP6 (insulin like growth factor binding protein 6)
- IL17B (interleukin 17B)
- IL1RAPL1 (interleukin 1 receptor accessory protein like 1)
- IL34 (interleukin 34)
- INF2 (inverted formin 2)
- INSC (INSC spindle orientation adaptor protein)
- ITGA6 (integrin subunit alpha 6)
- ITGB4 (integrin subunit beta 4)
- ITGB8 (integrin subunit beta 8)
- KANK4 (KN motif and ankyrin repeat domains 4)
- KCNK12 (potassium two pore domain channel subfamily K member 12)
- KIF19 (kinesin family member 19)
- LCTL (lactase like)
- LGI4 (leucine rich repeat LGI family member 4)
- LMTK1 (lemur tail kinase 1)
- LRRC8B (leucine rich repeat containing 8 VRAC subunit B)
- MIA (MIA SH3 domain containing)
- MICALL2 (MICAL like 2)
- MPZ (myelin protein zero)
- NCMAP (non-compact myelin associated protein)
- NEK1 (NIMA related kinase 1)
- NGFR (nerve growth factor receptor)
- NRBP2 (nuclear receptor binding protein 2)
- OR6B2 (olfactory receptor family 6 subfamily B member 2)
- OR6B3 (olfactory receptor family 6 subfamily B member 3)
- OTUD7B (OTU deubiquitinase 7B)
- PAPLN (papilin, proteoglycan like sulfated glycoprotein)
- PLAG1 (PLAG1 zinc finger)
- PLEKHA4 (pleckstrin homology domain containing A4)
- PMP22 (peripheral myelin protein 22)
- PRIMA1 (proline rich membrane anchor 1)
- PRRG3 (proline rich and Gla domain 3)
- PRX (periaxin)
- PTPDC1 (protein tyrosine phosphatase domain containing 1)
- RHBDF1 (rhomboid 5 homolog 1)
- SBSPON (somatomedin B and thrombospondin type 1 domain containing)
- SCN7A (sodium voltage-gated channel alpha subunit 7)
- SECISBP2L (SECIS binding protein 2 like)
- SEMA3B (semaphorin 3B)
- SEMA4C (semaphorin 4C)
- SFRP5 (secreted frizzled related protein 5)
- SHC4 (SHC adaptor protein 4)
- SHH (sonic hedgehog signaling molecule)
- SLC25A48 (solute carrier family 25 member 48)
- SLC2A1 (solute carrier family 2 member 1)
- SLITRK5 (SLIT and NTRK like family member 5)
- SMCO3 (single-pass membrane protein with coiled-coil domains 3)
- SORCS1 (sortilin related VPS10 domain containing receptor 1)
- SPTBN5 (spectrin beta, non-erythrocytic 5)
- ST6GALNAC2 (ST6 N-acetylgalactosaminide alpha-2,6-sialyltransferase 2)
- STARD13 (StAR related lipid transfer domain containing 13)
- SYT10 (synaptotagmin 10)
- THSD7A (thrombospondin type 1 domain containing 7A)
- TLDC2 (TBC/LysM-associated domain containing 2)
- TMPRSS5 (transmembrane serine protease 5)
- USP53 (ubiquitin specific peptidase 53)
- VIT (vitrin)
- VWA1 (von Willebrand factor A domain containing 1)
- WNT6 (Wnt family member 6)
- ZDHHC8 (zDHHC palmitoyltransferase 8)

Set: Nerve - Tibial Female 60-69
